# PMC10984535__F6

Organism: Homo sapiens
Source: Harmonizome dataset PFOCR Pathway Figure Associations 2024
Set type: pathway
Association: protein-pathway associations extracted from figures in published literature
Measurement: association by literature curation

Pathway dynamics of islets during diabetes progression (Pathway Figure Optical Character Recognition, )

Genes (10):
CACNA1B, CCK, CCKAR, FKBP5, FOXO1, FOXO3, HK2, PTEN, RIPK1, SMAD2

Study: PMC10984535
Link: https://pfocr.wikipathways.org/figures/PMC10984535__F6.html
